Organism: Homo sapiens
Source: Harmonizome dataset JASPAR Predicted Transcription Factor Targets
Set type: transcription factor
Association: target gene-transcription factor associations predicted using known transcription factor binding site motifs
Measurement: association by computational motif search

Genes (2569):
AADACL3, AARS1, ABCA1, ABCA2, ABCA4, ABCA5, ABHD1, ABHD11, ABHD12, ABHD12B, ABHD17B, ABHD18, ABI3BP, ABTB1, ACAA2, ACAD11, ACADSB, ACAP3, ACBD3, ACD, ACOT11, ACOX2, ACP1, ACP2, ACP5,
ACSBG1, ACSBG2, ACSL1, ACSL4, ACSS2, ACTB, ACTC1, ACTG1, ACTL10, ACTL8, ACTMAP, ACTN3, ACTR2, ACTR5, ACVR1B, ACY3, ADA2, ADAM10, ADAM30, ADAM8, ADAMTS2, ADAMTS3, ADAMTS8, ADAMTSL2, ADCY3,
ADCY4, ADCY6, ADCY7, ADCY9, ADCYAP1R1, ADGRG1, ADIRF, ADNP2, ADORA2A, ADORA2B, ADRM1, ADSS2, AEBP1, AFAP1, AFF1, AFM, AFMID, AGER, AGO4, AGPAT3, AGTPBP1, AGXT2, AHNAK, AHNAK2, AHSA2P,
AIF1, AIFM3, AK3, AK9, AKAP10, AKAP13, AKAP9, AKNA, AKR1B1, AKR7A2, ALDH18A1, ALDH1B1, ALDH3A1, ALDH3A2, ALDH3B1, ALDH8A1, ALG3, ALG5, ALLC, ALPK1, ALPL, ALX3, AMD1, AMDHD2, AMOTL1,
AMPD2, AMPD3, AMT, ANAPC1, ANK1, ANKAR, ANKH, ANKRD13D, ANO9, ANP32B, ANXA9, AOAH, AP1B1, AP2A1, AP3B2, AP3D1, AP4M1, AP5Z1, APBB1, APBB2, APEH, APEX1, APOB, APOBEC1, APOBEC3H,
APOBR, APOC1, APP, APRG1, AQP12B, AQP7, AQP8, ARAP1, ARHGAP23, ARHGAP36, ARHGAP45, ARHGAP6, ARHGDIA, ARHGEF10, ARHGEF10L, ARHGEF3, ARHGEF39, ARHGEF9, ARID4A, ARL16, ARL17A, ARL17B, ARL3, ARL4A, ARL6IP4,
ARMC1, ARMC2, ARMCX1, ARPC1B, ARPC3, ARPC4, ARPC4-TTLL3, ARPC5L, ARRB2, ARRDC1, ARRDC3, ARTN, ASB1, ASB10, ASB16, ASB2, ASB3, ASCL4, ASGR1, ASGR2, ASIC1, ASMTL, ASPH, ASPHD1, ASRGL1,
ATAD2B, ATF1, ATF7, ATG101, ATG16L2, ATG3, ATG4B, ATMIN, ATN1, ATP2C2, ATP5F1A, ATP5MC2, ATP6V0C, ATP6V0D1, ATP6V1G1, ATP6V1H, ATPAF2, ATRN, ATXN1, ATXN3, ATXN7L2, AUTS2, AVPR2, AXIN1, B2M,
B4GALT1, BAALC, BABAM1, BACH2, BATF3, BAZ2B, BBLN, BBS9, BCAP31, BCAR1, BCAT2, BCKDHA, BCL2, BCL2L1, BCL6B, BCO2, BCOR, BCORL1, BCS1L, BDNF, BEAN1, BEND3, BHLHA15, BHLHE22, BHLHE40,
BICD1, BIN1, BIN2, BIRC7, BKGD, BLM, BLNK, BLTP3A, BLVRB, BMS1, BNIP3, BNIP3L, BOD1, BOD1L1, BPI, BPIFA1, BRAP, BRCA2, BRD1, BRD2, BRD9, BRI3, BRMS1, BRSK2, BSCL2,
BSDC1, BTBD16, BTBD19, BTBD7, BTC, BUD13, BUD31, C10orf105, C10orf67, C11orf16, C11orf24, C11orf65, C11orf86, C15orf32, C17orf100, C17orf67, C18orf32, C19orf38, C19orf48P, C19orf73, C1QTNF2, C2, C20orf173, C3orf38, C5orf47,
C5orf52, C6orf47, C8orf74, C9orf43, CA1, CA4, CABLES2, CABP1, CACNA1A, CACNA1B, CACNA1D, CACNA1H, CACNA2D1, CACNB1, CACNB2, CACNG7, CACTIN, CADM4, CAGE1, CALB2, CALCB, CALCR, CALHM2, CALM1, CALML4,
CALML5, CALML6, CAMK2B, CAMK2N2, CAMKK1, CAMTA2, CAPN1, CAPN15, CAPN2, CAPN5, CAPNS1, CAPZB, CARD11, CARNS1, CARS2, CASC3, CASKIN1, CASTOR3P, CATSPERD, CATSPERT, CATSPERZ, CAV1, CAV2, CAV3, CBFB,
CBLC, CBLN4, CBR1, CBS, CBX4, CCBE1, CCDC107, CCDC112, CCDC125, CCDC136, CCDC149, CCDC154, CCDC180, CCDC190, CCDC40, CCDC42, CCDC43, CCDC47, CCDC71, CCDC73, CCDC78, CCDC88C, CCDC90B, CCDC92, CCL14,
CCNA1, CCND3, CCNE1, CCNL1, CCNL2, CCNT1, CCNT2, CCPG1, CCSER2, CD164, CD226, CD247, CD300LB, CD40, CD44, CD93, CDC14B, CDCA4, CDH23, CDH24, CDH5, CDHR5, CDK13, CDK8, CDON,
CEACAM4, CEACAM5, CEACAM8, CEBPA, CEBPD, CELF1, CELSR3, CEND1, CENPA, CENPL, CEP112, CEP152, CEP76, CERS1, CERS2, CERS3, CERS4, CES3, CES5A, CETP, CFAP157, CFAP184, CFAP68, CFAP97, CFI,
CFLAR, CGREF1, CHAT, CHCHD6, CHD5, CHD9, CHI3L2, CHID1, CHLSN, CHMP1A, CHMP4A, CHP2, CHPF, CHRFAM7A, CHRM2, CHRNA7, CHST12, CHST5, CHSY1, CHTOP, CIAO1, CIAO3, CIART, CIBAR2, CIMAP1C,
CIMAP1D, CIMIP1, CIMIP2B, CIRBP, CIRSR, CIT, CKMT2, CLCA2, CLDN14, CLDN19, CLDN3, CLDN5, CLDN6, CLEC3B, CLIC3, CLMB, CLMP, CLPS, CLSTN2, CLUH, CLUL1, CMAS, CMC2, CMIP, CMKLR1,
CMTM3, CNGA3, CNIH2, CNN1, COA3, COG4, COL11A1, COL11A2, COL16A1, COL1A1, COL20A1, COL4A3, COL5A1, COL6A3, COL9A2, COPB2, COPS6, COPS9, COQ10A, COQ3, CORO1A, CORO1C, CORO2A, CORT, COX16,
COX6B1, CPE, CPT1A, CPT1B, CPXM2, CR2, CREBL2, CREG1, CREM, CRISPLD2, CRK, CROCC, CRTC1, CRTC3, CRYAA, CRYBG2, CSAD, CSNK1A1, CSNK1G2, CSRP1, CST6, CTBP1, CTBP2, CTC1, CTCFL,
CTH, CTNNB1, CTNND1, CTRB2, CTRL, CTSF, CTSH, CTSZ, CTXN3, CUEDC2, CUL1, CUL3, CUL7, CUL9, CUX1, CWC25, CXCL1, CXorf49, CXorf49B, CYB5R3, CYBB, CYP1B1, CYP26A1, CYP2A13, CYP2A6,
CYP2W1, CYP3A43, CYP4F2, CYP51A1, CYREN, CYTH4, DAGLA, DAZAP1, DAZL, DBH, DCAF12L1, DCAF17, DCAKD, DCLRE1A, DCLRE1B, DCLRE1C, DCP1A, DCTD, DCTN1, DCTN5, DCUN1D1, DDN, DDT, DDTL, DDX10,
DDX11, DDX42, DDX51, DEAF1, DECR1, DEFB103A, DEFB103B, DEFB4A, DENND1A, DENND2D, DENND6B, DERL2, DERL3, DFFA, DFFB, DGAT2L6, DGCR8, DGKZ, DHCR7, DHRS7, DHRSX, DIAPH1, DICER1, DIPK1B, DIPK2B,
DIRAS1, DIS3L2, DLGAP4, DLK2, DLX1, DMKN, DMPK, DMTN, DMWD, DMXL2, DNAAF19, DNAH12, DNAJB1, DNAJB12, DNAJB9, DNAJC1, DNAJC5, DNAJC9, DNASE1, DNER, DNLZ, DNM1, DNM1L, DNM2, DNMT1,
DNMT3A, DOC2A, DOCK1, DOCK11, DOCK3, DOK3, DOK4, DPAGT1, DPEP2, DPEP3, DPF1, DPM2, DPM3, DPP6, DPY19L3, DPYSL3, DPYSL4, DRAP1, DRD1, DROSHA, DSCAM, DSP, DTX1, DTX4, DUOX1,
DUSP12, DUSP5, DUSP9, DVL2, DXO, DYM, DYNC2I1, DYNLRB1, DZIP1, E2F4, ECE1, ECI1, EDEM3, EEA1, EEF1AKMT3, EEF1B2, EEF1E1, EFNA1, EFNA5, EFR3B, EGR2, EGR3, EHD1, EHMT2, EIF1AX,
EIF2B4, EIF2D, EIF2S1, EIF3A, EIF3C, EIF3CL, EIF4E, EIF4E2, ELAPOR1, ELAPOR2, ELF4, ELFN1, ELFN2, ELMOD2, ELOC, EMC4, EMILIN3, EML4, EMSY, EN1, ENAM, ENG, ENGASE, ENO2, ENPEP,
ENPP1, ENPP7, ENSA, ENTPD2, EPB41, EPC1, EPCAM, EPHX3, EPOR, EPX, ERAS, ERCC6, ERCC6L2, ERG, ERG28, ERGIC1, ERGIC3, ERICH5, ERV3-1, ESF1, ESR2, ESRP1, ETFDH, ETNK2, EVA1A,
EXOC3L1, EXOC3L2, EXTL2, EYA2, F11R, F2RL1, F2RL3, F7, F8, FA2H, FAAH, FAAP100, FAAP20, FAAP24, FABP1, FABP3, FADD, FADS2, FAF1, FAH, FAM110A, FAM110B, FAM120A2P, FAM124A, FAM135A,
FAM156A, FAM161A, FAM163B, FAM174C, FAM177B, FAM178B, FAM180B, FAM25A, FAM3A, FAM50A, FAM86C1P, FAM90A1, FARP1, FARSB, FASN, FASTKD5, FAU, FBLN2, FBP1, FBXL15, FBXO47, FBXW5, FCGR3A, FCHSD2, FDPS,
FERMT3, FGD5, FGF11, FGFRL1, FGG, FHL1, FIBCD1, FIGNL1, FKBP10, FKBP11, FKBP5, FKRP, FLAD1, FLNA, FLYWCH2, FMNL1, FMR1, FMR1NB, FN3K, FNBP1L, FNBP4, FNDC1, FOXE3, FOXF2, FOXK1,
FOXL1, FOXN3, FOXN4, FOXP2, FPGS, FPR2, FRAS1, FRAT2, FREM1, FRZB, FSD1L, FSIP1, FSTL3, FTCD, FTL, FUCA1, FUT1, FUT2, FUT5, FXYD2, FXYD5, FXYD6, FXYD6-FXYD2, FZD3, FZR1,
G6PC2, G6PC3, GABARAPL2, GABRB3, GADD45B, GAGE1, GAGE12B, GAGE12C, GAGE12D, GAGE12E, GAGE12G, GAGE12H, GAGE12I, GAGE12J, GAGE13, GAGE2A, GAGE2B, GAGE2C, GAGE2D, GAGE2E, GAGE4, GAGE5, GAGE6, GAGE7, GAGE8,
GAL3ST1, GAL3ST2, GAL3ST4, GALK1, GALR2, GAMT, GANAB, GAS2, GATA1, GATA5, GCGR, GCN1, GDF1, GDF11, GDI1, GDI2, GDNF, GDPD1, GEMIN7, GET4, GFAP, GFRA1, GFRA2, GFUS, GGACT,
GGCT, GGT1, GGT5, GH2, GIMAP5, GIT1, GK, GKAP1, GLB1, GLG1, GLI1, GLIS3, GLRX, GLRX5, GLT6D1, GLT8D1, GLUD1, GMPPA, GMPPB, GNA11, GNA15, GNAI2, GNAS, GNB1L, GNPAT,
GNPTG, GNS, GOLGA3, GOLGA5, GOLIM4, GOLM2, GOLPH3, GOT1L1, GOT2, GP5, GP9, GPATCH2L, GPC1, GPCPD1, GPER1, GPHRB, GPM6A, GPR137, GPR148, GPR17, GPR179, GPR55, GPR78, GPRASP3, GPRC5A,
GPRC5B, GPRC5C, GPRIN2, GPRIN3, GPS1, GPS2, GPSM1, GPT, GPT2, GPX3, GRB7, GREB1, GRIK5, GRIN1, GRM5, GSDMD, GSE1, GSN, GSTM2, GTF2A1, GTF2F2, GTF2H3, GTF2I, GTF3A, GTPBP10,
GTPBP8, GUK1, GUSB, GYPC, H1-0, H1-10, H2BC8, H2BW2, HAGH, HAMP, HAPLN4, HAS1, HAS3, HASPIN, HAUS1, HAUS4, HAUS7, HCFC1R1, HDDC2, HDHD5, HDLBP, HEATR1, HEATR4, HEBP2, HECW1,
HELZ2, HERC5, HERPUD1, HES3, HEY2, HGFAC, HGH1, HHIP, HIF3A, HINT3, HLA-DRB1, HLTF, HMBS, HMGB2, HMGCL, HMGN4, HMGN5, HMHB1, HMMR, HMOX1, HNF1B, HNRNPDL, HNRNPF, HNRNPH3, HNRNPUL1,
HOGA1, HOOK1, HOOK3, HOXA11, HOXA5, HOXB13, HOXD4, HP1BP3, HPCA, HPS3, HPS4, HRAS, HRH2, HS6ST1, HSD3B1, HSD3B7, HSF2, HSF4, HSFX1, HSFX2, HSP90AA1, HSPA1L, HSPBP1, HVCN1, HYAL1,
HYAL2, HYKK, HYLS1, ICOSLG, IFI35, IFNLR1, IFT122, IFT27, IFT38, IFT52, IFT80, IFT81, IGF1R, IGF2, IGF2BP1, IGFALS, IGFL4, IL11, IL16, IL17RC, IL1RAPL2, IL23R, IL3, IL32, IL34,
IL36RN, IL3RA, IL40, IL4I1, ILF2, ILF3, IMP3, ING2, ING5, INPP5K, INSIG1, INSR, INTS4, IP6K2, IP6K3, IQSEC2, IRAK3, IRAK4, IRF1, IRF3, IRF5, IRF7, IRGQ, IRS2, ISG15,
ITFG2, ITGA3, ITGA6, ITGB1, ITGB8, ITIH2, ITM2B, ITM2C, ITPK1, ITPRIPL1, ITSN2, JAZF1, JMJD6, JMJD8, JOSD2, JUN, JUNB, KANK1, KANK2, KANK3, KARS1, KAT14, KAT6A, KATNA1, KATNAL1,
KAZN, KCNAB2, KCNB1, KCNE1, KCNE3, KCNE4, KCNG4, KCNH2, KCNH5, KCNH6, KCNH8, KCNJ2, KCNJ5, KCNK10, KCNK16, KCNMB3, KCNN2, KCNQ1, KCP, KCTD10, KCTD11, KDELR3, KDM1B, KDM4C, KGD4,
KHDRBS1, KHSRP, KIAA0040, KIAA1191, KIAA1549L, KIF1C, KIF2A, KIF3B, KISS1R, KIZ, KLF12, KLF16, KLHDC4, KLHL15, KLHL29, KLHL30, KLK14, KLK2, KLK6, KLK7, KLK9, KNOP1, KNSTRN, KRT14, KRT16,
KRT40, KRT5, KRT75, KRT76, KRT8, KRT80, KRT86, KRTAP10-11, KRTAP10-4, KRTAP2-1, KRTAP4-8, KRTAP5-4, KRTAP5-5, KRTAP5-7, KRTAP5-8, KRTAP8-1, KRTCAP2, KXD1, L3MBTL1, LAG3, LAPTM5, LBX2, LCAT, LCE1D, LCE1E,
LCN10, LCN12, LCTL, LDHAL6A, LDLRAD1, LDLRAD4, LENG9, LEP, LETM1, LFNG, LGALS12, LGALS8, LGALS9, LGALS9B, LGALS9C, LHFPL4, LIG1, LIG3, LIG4, LIMA1, LIMK1, LIMK2, LIMS2, LIN37, LIN9,
LINC00482, LINC01465, LINC01600, LINC02693, LINC02872, LINC02903, LINGO3, LIPC, LIPM, LIX1, LKAAEAR1, LLGL2, LMBR1, LMBR1L, LMF2, LMLN, LMX1A, LOC100129636, LONP1, LOX, LOXL3, LPIN2, LPL, LRATD1, LRFN4,
LRIG1, LRIG3, LRP2, LRP5, LRP5L, LRPPRC, LRRC15, LRRC25, LRRC3, LRRC37A3, LRRC42, LRRC43, LRRC45, LRRC46, LRRC56, LRRC8D, LRRFIP1, LRRIQ3, LSM12, LSP1, LTA, LTA4H, LTK, LTO1, LUC7L,
LUC7L3, LY6D, LYAR, LYPD5, LYSMD3, LYZ, LZTS3, MAB21L1, MACO1, MAD2L2, MAEA, MAFB, MAFG, MAGEA11, MAGEA4, MAGED1, MAL2, MAN1B1, MAN2B2, MANEAL, MAOA, MAP1LC3A, MAP1LC3C, MAP2K2, MAP3K5,
MAP3K8, MAP4K1, MAPDA, MAPK12, MAPKBP1, MAPRE2, MAPRE3, MARCKSL1, MARK4, MARVELD3, MAST1, MATK, MATN2, MATR3, MAX, MBD1, MBOAT7, MBTD1, MC1R, MCCC1, MCM7, MCRIP1, MDC1, MDH1, MDM4,
MDN1, MEAK7, MECOM, MED13, MED15, MED26, MED31, MEF2B, MEGF11, MEGF9, MEIS3, MELTF, MEST, METRN, METTL1, METTL16, METTL21A, METTL23, MFSD12, MFSD6, MGAT1, MGAT5B, MGME1, MIB2, MICOS13,
MIDEAS, MIER1, MIGA1, MIMS1, MIOX, MIPOL1, MIS18BP1, MLLT11, MLLT3, MLST8, MLX, MMP14, MMP15, MMS19, MNMIP1, MNX1, MOB2, MOBP, MORF4L2, MOXD1, MPC1, MPG, MPHOSPH10, MPP2, MRGBP,
MRI1, MRPL12, MRPL16, MRPL2, MRPL20, MRPL21, MRPL23, MRPL27, MRPL28, MRPL36, MRPL4, MRPL49, MRPL50, MRPL55, MRPL57, MRPL58, MRPS15, MRPS6, MRPS9, MRTO4, MSH2, MSI1, MSL1, MSLN, MSN,
MSTO1, MT1B, MT1F, MTCL2, MTDH, MTERF3, MTF2, MTFMT, MTG1, MTHFSD, MTNAP1, MTRNR2L7, MTSS2, MTTP, MTX1, MUC1, MUC20, MUC22, MUSK, MVB12B, MVK, MX1, MX2, MXD1, MXI1,
MXRA8, MYD88, MYH11, MYL7, MYNN, MYO10, MYO7B, NAA10, NAA11, NAA20, NAA38, NAA60, NAB2, NABP2, NACA, NADK, NANP, NAPSA, NAT10, NAT14, NAV2, NBL1, NCALD, NCAPH, NCF4,
NCOA3, NCR3, NCS1, NDC80, NDN, NDRG4, NDST1, NDUFAF3, NDUFAF8, NDUFS1, NDUFS6, NDUFS7, NEBL, NECAP2, NEIL1, NEK6, NEU1, NEU4, NEURL4, NFAT5, NFATC2IP, NFE2, NFYB, NHERF2, NHLRC4,
NHS, NIBAN3, NIPAL1, NIPSNAP3B, NIT1, NKAIN1, NKAIN4, NKAPL, NKD2, NKX2-2, NKX3-1, NKX6-2, NLGN4Y, NLRP1, NLRP12, NLRP3, NLRP4, NLRX1, NMRAL1, NMRK1, NMUR1, NNAT, NOD2, NOP56, NOS1,
NOS1AP, NOTCH3, NOTUM, NOX3, NOX5, NPEPL1, NPLOC4, NPM1, NPPA, NPVF, NPW, NQO1, NQO2, NR0B2, NR1D1, NR1D2, NR3C2, NR5A1, NR6A1, NRG2, NRK, NRN1, NRXN2, NSD1, NSF,
NSFL1C, NSL1, NSMF, NSUN5, NT5C3A, NT5C3B, NTN3, NTRK1, NTSR1, NUB1, NUDT14, NUDT22, NUDT6, NUMBL, NUP88, NUPR1, NUS1, NYNRIN, OAF, OAS1, OAS2, OBP2B, OCIAD1, OCLM, OCM,
ODF2, OGFRL1, OLA1, OLAH, OLFM1, OLFM2, OLIG1, OLIG2, OLIG3, ONECUT1, OPCML, OPRD1, OPRL1, OR11A1, OR2B2, OR2C3, OR51I2, OR7D4, ORC4, ORMDL1, OS9, OSBPL2, OSBPL6, OSER1, OSGEP,
OSGIN1, OTOS, OTUD4, OVOL1, OXR1, P2RY12, P3H4, PABPN1, PACRGL, PACSIN1, PAF1, PAGR1, PALB2, PALD1, PALLD, PALM2AKAP2, PANK4, PAOX, PAPLN, PAPOLG, PAQR5, PARD6A, PARG, PARP12, PARP14,
PARP6, PARVA, PARVB, PARVG, PAX6, PBRM1, PBX2, PBX4, PCBP1, PCDHGA11, PCGF3, PCGF6, PCMTD1, PCOLCE, PCSK6, PCYT1A, PDCL, PDE3B, PDE4A, PDE4C, PDE4D, PDE8A, PDIA2, PDIA5, PDILT,
PDK2, PDZD4, PDZD7, PDZD8, PEBP4, PELI2, PELP1, PEPD, PER1, PER3, PEX10, PEX14, PFDN4, PFDN5, PFN2, PGBD5, PGPEP1L, PGRMC2, PHETA1, PHF5A, PHKG1, PHOX2A, PI16, PIGB, PIGC,
PIGQ, PIK3R5, PILRA, PILRB, PIM3, PINK1, PIP5KL1, PITPNA, PITPNM1, PITRM1, PITX3, PIWIL1, PKD2L1, PKIB, PKNOX2, PKP3, PKP4, PLA2G10, PLA2G12A, PLA2G2A, PLA2G2D, PLA2G3, PLA2G6, PLCB4, PLCH1,
PLCH2, PLD5, PLD6, PLEKHD1, PLEKHF2, PLEKHG4, PLEKHG5, PLEKHH3, PLEKHJ1, PLEKHM2, PLIN2, PLIN3, PLK1, PLP2, PLPP2, PLVAP, PLXNB3, PMEPA1, PNMA5, PNMT, PNPLA5, PNPLA6, POGK, POLB, POLG,
POLR1F, POLR2B, POLR2C, POLR3A, POLRMT, POMZP3, POP1, POU2AF3, POU2F3, POU3F2, PPA1, PPAN, PPAN-P2RY11, PPARG, PPAT, PPDPF, PPFIA1, PPHLN1, PPIP5K1, PPM1A, PPP1R12C, PPP1R13L, PPP1R16B, PPP1R1B, PPP1R27,
PPP1R3B, PPP1R9A, PPP1R9B, PPP2CA, PPP2R2C, PPP4R3B, PRAMEF10, PRAMEF20, PRAP1, PRDM2, PRDM7, PRDM8, PRDX1, PRDX4, PRELID1, PRELID3A, PRICKLE3, PRIM2, PRIMA1, PRKAB1, PRKAR1A, PRKAR1B, PRKCA, PRKD2, PRMT3,
PRMT5, PRMT9, PRPS1L1, PRR22, PRR5, PRR7, PRRG3, PRSS22, PRSS36, PRSS57, PRSS8, PSAPL1, PSD, PSD3, PSENEN, PSG6, PSG9, PSMC3IP, PSMC4, PSMG2, PSORS1C2, PTAFR, PTEN, PTGDS, PTGER3,
PTGER4, PTGES, PTGIS, PTGR1, PTK2B, PTOV1, PTP4A2, PTPN11, PTPN12, PTPN7, PTPRA, PTPRH, PTPRN2, PTPRS, PUM3, PURG, PUS1, PXDN, PXYLP1, PYCR1, PYGM, QRICH2, QSOX1, RAB11FIP2, RAB14,
RAB17, RAB24, RAB28, RAB3D, RAB3IL1, RAB40C, RAB41, RAB42, RAB5C, RAC1, RAD17, RAD23B, RAD9A, RAD9B, RALB, RALGAPA1, RALGPS2, RAMP2, RAMP3, RAN, RANBP1, RANGAP1, RAP1GAP2, RAP2B, RAPGEF1,
RAPGEF3, RARB, RARG, RARRES1, RASA4, RASAL1, RASGRF1, RASIP1, RASL11B, RASSF1, RASSF10, RASSF2, RASSF3, RASSF5, RASSF8, RBBP4, RBBP6, RBFOX1, RBM15B, RBM27, RBM28, RBM4, RBP1, RBP3, RCVRN,
RD3, RDH10, RDH16, RECK, REEP1, RELT, RENBP, RERE, RERG, RET, RETN, RETSAT, REV3L, REXO1, RFC4, RFX8, RFXANK, RGCC, RGS10, RGS11, RGS12, RGS19, RHAG, RHBDD3, RHOD,
RHOG, RHOH, RHOT2, RHOXF1, RHOXF2B, RIBC2, RIDA, RILP, RILPL1, RINL, RIOK2, RLBP1, RMND1, RNASEH2B, RNF103-CHMP3, RNF111, RNF144B, RNF145, RNF24, RNF31, RNF41, RNFT2, RNH1, RNPS1, ROM1,
RORA, RP1L1, RP2, RPA1, RPAP1, RPL10, RPL17-C18orf32, RPL23, RPL24, RPL32, RPL34, RPL35A, RPL36AL, RPL7, RPL9, RPP14, RPP38-DT, RPRD1B, RPS27A, RPS28, RPS6KA4, RPUSD1, RRAGD, RRAS2, RRM2,
RRM2B, RRP1, RRP12, RS1, RSAD1, RSBN1L, RSPH10B, RSPH10B2, RSPH9, RTEL1, RTL1, RUBCN, RUFY1, RUSC1-AS1, RUVBL1, RWDD2A, RXRB, RXRG, S100A1, S100A14, S1PR2, S1PR3, S1PR4, S1PR5, SACK1D,
SAE1, SAGE1, SAMD9, SAP25, SAR1B, SARM1, SATB1, SBSPON, SC5D, SCAND3, SCARA5, SCFD1, SCGB2B2, SCGB3A2, SCMH1, SCN4A, SCN5A, SDF4, SDR42E1, SEC14L1, SEC16A, SEC24A, SEC31A, SECTM1, SELPLG,
SEMA4B, SEMA4D, SEMA5A, SEMA7A, SENP2, SENP6, SERF2, SERINC3, SERINC5, SERPINB6, SERPINB7, SERPINB8, SERPINE1, SERPINF1, SERPING1, SET, SETD6, SEZ6L2, SF3A2, SFTA2, SFXN3, SGCE, SGK3, SGMS1, SGTA,
SH2B2, SH2D3A, SH2D4A, SH2D5, SH2D6, SH3BP2, SH3BP5L, SH3KBP1, SH3PXD2B, SH3YL1, SHARPIN, SHH, SHMT2, SHROOM2, SIDT1, SIGLEC11, SIGLEC8, SIM2, SINHCAF, SIRPB2, SIRT1, SIRT6, SIX4, SKA3, SLAMF8,
SLC11A2, SLC12A3, SLC12A6, SLC12A7, SLC12A8, SLC16A1, SLC16A3, SLC18A1, SLC19A1, SLC1A5, SLC1A7, SLC20A1, SLC22A20P, SLC23A2, SLC23A3, SLC25A1, SLC25A15, SLC25A18, SLC25A22, SLC25A26, SLC25A30, SLC25A33, SLC25A35, SLC25A39, SLC25A42,
SLC25A47, SLC25A6, SLC26A10P, SLC27A3, SLC27A4, SLC28A3, SLC29A2, SLC29A3, SLC2A10, SLC2A4, SLC30A5, SLC31A2, SLC33A2, SLC34A2, SLC34A3, SLC35A2, SLC35A3, SLC35A5, SLC35D4, SLC35E4, SLC36A2, SLC38A5, SLC38A7, SLC39A10, SLC39A14,
SLC3A2, SLC41A3, SLC45A4, SLC46A3, SLC47A2, SLC48A1, SLC4A2, SLC4A3, SLC50A1, SLC52A1, SLC5A10, SLC5A11, SLC5A3, SLC5A4, SLC66A1, SLC6A14, SLC6A15, SLC6A16, SLC6A18, SLC6A2, SLC6A6, SLC75A1, SLC7A2, SLC7A4, SLCO2A1,
SLCO3A1, SLCO4A1, SLCO5A1, SLF1, SLN, SLX4, SLX9, SMAD1, SMAD3, SMAD6, SMARCD3, SMC3, SMC5, SMCHD1, SMIM12, SMIM19, SMPDL3A, SMU1, SNAP29, SNAPC4, SNRNP70, SNTA1, SNTB2, SNX5, SOCS5,
SORBS3, SORL1, SOX18, SOX2, SOX8, SPACA4, SPACA5B, SPAG8, SPART, SPATA16, SPATS1, SPCS1, SPDEF, SPDYA, SPDYE2B, SPEM1, SPG21, SPMIP5, SPMIP8, SPNS1, SPNS2, SPO11, SPOCK2, SPON2, SPRR4,
SPRY3, SPTAN1, SPTBN4, SPTBN5, SQOR, SRA1, SRARP, SRC, SRM, SRMS, SRPK3, SRPX, SRRM2, SRRT, SRSF5, SSH1, SSMEM1, SSX1, ST3GAL3, ST3GAL4, STAB1, STAG1, STAG2, STAT3, STIL,
STIP1, STK17A, STK38, STOML2, STRA13, STRBP, STT3A, STUB1, STXBP3, STXBP5, STYK1, SUGP2, SULT1C2, SUMO1, SUMO3, SURF1, SV2A, SYBU, SYCP1, SYDE2, SYK, SYNC, SYNDIG1L, SYNE1, SYNE4,
SYNGR2, SYNJ2, SYNPR, SYPL1, SYS1, SYT1, SYT15, SYT5, SYTL2, SYTL3, SYTL4, SYVN1, TACC1, TACC2, TAF9, TAF9B, TAFA4, TAFA5, TARS2, TAS2R43, TASOR2, TBCE, TBPL1, TBR1, TBX3,
TBXA2R, TBXT, TCAP, TCEANC, TCF25, TCFL5, TCTN1, TDG, TDRD1, TDRD12, TEAD2, TECR, TEF, TEFM, TENM4, TENT5B, TERF2IP, TESK2, TESPA1, TEX26, TEX29, TEX30, TEX35, TEX44, TFAP2A,
TFDP1, TFDP3, TFG, TFR2, TGFBI, TGFBR3, THAP10, THAP2, THAP5, THAP7, THBD, THBS3, THEM6, THEMIS2, THOC2, THOC6, THOC7, THOP1, THRAP3, TIMELESS, TIMM10, TIMM13, TIMM21, TIMM23, TIMM29,
TIMM44, TIMM50, TIMP1, TIPE1, TJP2, TKTL1, TLCD1, TLDC2, TLE3, TLE4, TLE6, TLR7, TM4SF20, TM4SF5, TM7SF2, TMCC3, TMED1, TMED2, TMED3, TMEM116, TMEM117, TMEM120B, TMEM127, TMEM140, TMEM150A,
TMEM150C, TMEM151A, TMEM161A, TMEM169, TMEM176B, TMEM184A, TMEM200B, TMEM209, TMEM229B, TMEM230, TMEM232, TMEM233, TMEM235, TMEM236, TMEM237, TMEM253, TMEM255A, TMEM26, TMEM263, TMEM44, TMEM53, TMEM80, TMEM86B, TMEM92, TMEM95,
TMEM98, TMPRSS6, TMSB15A, TMSB15B, TNFRSF12A, TNFRSF14, TNFRSF17, TNFRSF25, TNFRSF4, TNFRSF6B, TNFRSF8, TNK2, TNRC18, TNXB, TOGARAM1, TOR1A, TP53BP2, TP73, TPBG, TPM1, TPMT, TPRA1, TPSG1, TPST2, TRABD2A,
TRAPPC5, TRAPPC6A, TRAPPC6B, TRAPPC9, TRARG1, TREH, TRIB1, TRIM13, TRIM28, TRIM33, TRIM41, TRIM46, TRIM52, TRIOBP, TRIP6, TRIR, TRMT44, TRO, TRPM1, TRPT1, TRPV4, TSC2, TSC22D1, TSLP, TSPAN1,
TSPAN4, TSPO, TSPOAP1, TSPY1, TSPY2, TSPY3, TSR2, TSSK2, TSTD1, TTC13, TTC21B, TTC31, TTC7A, TTLL10, TTLL11, TTLL6, TTLL9, TTYH2, TTYH3, TUB, TUBA3C, TUBA8, TUBB1, TUBB3, TUBB4A,
TUBB4B, TUBE1, TUBGCP2, TUFM, TVP23A, TWIST1, TXLNG, TXN2, TXNDC17, TXNDC5, TXNRD3, TYK2, TYMS, TYW1, TYW1B, U2AF1L4, UAP1L1, UBA1, UBA5, UBA52, UBAC1, UBALD1, UBAP1, UBB, UBE2C,
UBE2D3, UBE2F, UBE2G2, UBE2M, UBE2R2, UBE2S, UBE2V2, UBE3B, UBE3C, UBIAD1, UBL4A, UBOX5, UBP1, UBXN6, UBXN7, UCHL5, UCKL1, UCP3, UFD1, UFSP2, UGT8, UHMK1, UHRF1, ULK3, UMOD,
UMODL1, UNC5D, UNC79, UNG, UPB1, UPK3B, UPK3BL1, UPP1, UPRT, UQCC3, URB2, UROD, USE1, USO1, USP12, USP14, USP21, USP29, USP35, USP37, USP4, USP50, USP6, USP9X, UTF1,
UTP14A, UXS1, VAMP3, VANGL1, VARS2, VAV2, VCF1, VCP, VEPH1, VGLL4, VMP1, VPS13C, VPS18, VPS33B, VPS35L, VPS36, VPS37D, VSIG4, VSNL1, VSTM4, VWA1, VWA8, VWDE, VWF, WARS1,
WASHC5, WBP2, WDR27, WDR5, WDR83, WDR88, WDR90, WDSUB1, WEE1, WFDC1, WHR1, WIPF2, WIPI2, WNT16, WNT3, WRAP73, WSB1, WWC2, XAB2, XAGE3, XKR7, XKR8, XPOT, YBX1, YBX2,
YIF1A, YJU2, YTHDC1, ZAP70, ZBED1, ZBED5, ZBP1, ZBTB14, ZBTB46, ZBTB7C, ZC3H6, ZC3HAV1, ZCCHC7, ZDBF2, ZDHHC11, ZDHHC22, ZDHHC6, ZDHHC7, ZFAT, ZFP14, ZFP42, ZFP82, ZFPL1, ZFYVE28, ZGLP1,
ZGPAT, ZIK1, ZIM3, ZKSCAN1, ZMYM6, ZMYND10, ZNF112, ZNF117, ZNF121, ZNF133, ZNF146, ZNF160, ZNF181, ZNF182, ZNF185, ZNF222, ZNF225, ZNF233, ZNF25, ZNF273, ZNF287, ZNF320, ZNF333, ZNF345, ZNF346,
ZNF350, ZNF365, ZNF382, ZNF391, ZNF407, ZNF416, ZNF428, ZNF430, ZNF446, ZNF462, ZNF500, ZNF540, ZNF554, ZNF562, ZNF568, ZNF580, ZNF586, ZNF597, ZNF610, ZNF615, ZNF628, ZNF646, ZNF652, ZNF679, ZNF682,
ZNF683, ZNF684, ZNF697, ZNF706, ZNF74, ZNF750, ZNF771, ZNF780B, ZNF782, ZNF816, ZNF853, ZNF91, ZNHIT2, ZP1, ZSCAN31, ZSWIM4, ZXDC, ZZEF1, ZZZ3

Set: SREBF1
sterol regulatory element binding transcription factor 1. This gene encodes a transcription factor that binds to the sterol regulatory element-1 (SRE1), which is a decamer flanking the low density lipoprotein receptor gene and some genes involved in sterol biosynthesis. The protein is synthesized as a precursor that is attached to the nuclear membrane and endoplasmic reticulum. Following cleavage, the mature protein translocates to the nucleus and activates transcription by binding to the SRE1. Sterols inhibit the cleavage of the precursor, and the mature nuclear form is rapidly catabolized, thereby reducing transcription. The protein is a member of the basic helix-loop-helix-leucine zipper (bHLH-Zip) transcription factor family. This gene is located within the Smith-Magenis syndrome region on chromosome 17. Two transcript variants encoding different isoforms have been found for this gene. [provided by RefSeq, Jul 2008] (NCBI Entrez Gene Database, 6720)
Link: http://www.ncbi.nlm.nih.gov/gene/6720
